Organism: Rattus norvegicus
Source: Rat Genome Database, Mammalian Phenotype annotations

Genes whose perturbation gives this phenotype (2):
- Plcb1 (phospholipase C beta 1): PMID:15536495
- Kdr (kinase insert domain receptor): PMID:17360578

Further genes annotated to more specific terms (5):
Adcy3 Gad1 Nr3c1 Oprl1 Slc6a4

Phenotype: abnormal depression-related behavior
responses to a stressful situation or stimulus, or failure to seek pleasurable stimuli
Identifier: MP:0003360
Synonyms: abnormal depression-related behaviour
Parent terms: is a abnormal emotion/affect behavior
Child terms with annotated genes: abnormal coping response (3); decreased depression-related behavior (2); increased depression-related behavior (3)
